microRNA set: NONHSAG005343
Species: Homo sapiens
Database: miEAA, NPInter precursor

microRNAs (8):
hsa-mir-137, hsa-mir-29c, hsa-mir-30c-1, hsa-mir-32, hsa-mir-411, hsa-mir-448, hsa-mir-6838, hsa-mir-98
